GO term: phragmoplast
Organism: Arabidopsis thaliana
Source: Gene Ontology annotations
Aspect: cellular component
Evidence codes: HDA high-throughput direct assay; IBA biological aspect of ancestor; IDA direct assay; IEA electronic annotation; IMP mutant phenotype; TAS traceable author statement
The phragmoplast is a plant cell specific cytoplasmic structure composed of cytoskeletal polymers, membranes, and associated cytosolic proteins that functions as the focused secretory module for assembling the cell plate.
Identifier: GO:0009524
Parent terms: is a cellular anatomical structure; part of cytoplasm

Genes annotated directly (74):
- TPX2: located in, IMP PMID:18941054; IEA
- AT4G14330 (P-loop containing nucleoside triphosphate hydrolases superfamily protein): located in, IDA PMID:11701879; IEA
- MAP65-8 (microtubule-associated protein 65-8): located in, HDA PMID:15469496; IEA
- AFH14 (Formin Homology 14): located in, IDA PMID:20709814
- MYB3R-4 (myb domain protein 3r-4): located in, IDA PMID:33632892
- KAC1 (kinesin like protein for actin based chloroplast movement 1): located in, IDA PMID:15247388; IEA
- iqd8 (IQ-domain 8): is active in, IBA | located in, IDA PMID:34031540
- KINESIN-12B (phragmoplast-associated kinesin-related protein): located in, IDA PMID:15258761; IEA
- MOR1 (ARM repeat superfamily protein): located in, IDA PMID:12198497; IEA
- ARAC5 (RAC-like GTP binding protein 5): located in, HDA PMID:15469496
- SUN2 (SAD1/UNC-84 domain protein 2): located in, HDA PMID:15469496; IDA PMID:21294795; IEA
- EB1B (end binding protein 1B): located in, HDA PMID:15469496; IEA
- AIR9 (Outer arm dynein light chain 1 protein): located in, IDA PMID:17027491; IDA PMID:25908862; IEA
- PRF1 (profilin 1): located in, HDA PMID:15469496
- SPR1 (spiral1): located in, IDA PMID:15155883; IEA
- ARAC1 (RAC-like 1): located in, HDA PMID:15469496
- IQD5 (IQ-domain 5): is active in, IBA | located in, IDA PMID:29976837; IEA
- ATK1 (kinesin 1): located in, IDA PMID:8597656; IEA
- ATMAP65-6 (Microtubule associated protein (MAP65/ASE1) family protein): located in, IDA PMID:19060108; IEA
- AT4G14350 (AGC (cAMP-dependent, cGMP-dependent and protein kinase C) kinase family protein): located in, HDA PMID:15469496
- CUL1 (cullin 1): located in, IDA PMID:11387208; IEA
- AUG3 (HAUS augmin-like complex subunit): located in, IDA PMID:21750235; IEA
- AT1G69400 (Transducin/WD40 repeat-like superfamily protein): is active in, IBA | located in, IEA
- AT5G18700 (kinase family with ARM repeat domain-containing protein): located in, IDA PMID:19268593; IEA
- ROP1 (RHO-related protein from plants 1): located in, HDA PMID:15469496
- MPK6 (MAP kinase 6): located in, IDA PMID:19832943
- AT3G15380 (Plasma-membrane choline transporter family protein): located in, IDA PMID:25008948; IEA
- TPLATE (ARM repeat superfamily protein): located in, HDA PMID:15469496; IEA
- BUB3.2 (Transducin/WD40 repeat-like superfamily protein): is active in, IBA | located in, IEA
- IQD7 (IQ-domain 7): is active in, IBA | located in, IDA PMID:34031540
- MKK6 (MAP kinase kinase 6): located in, IDA PMID:20802223; IEA
- BUB3.1 (Transducin/WD40 repeat-like superfamily protein): is active in, IBA | located in, IDA PMID:19710914; IEA
- SUN1 (SAD1/UNC-84 domain protein 1): located in, IDA PMID:21294795; IEA
- PRF5 (profilin 5): located in, HDA PMID:15469496
- AT3G44050 (P-loop containing nucleoside triphosphate hydrolases superfamily protein): located in, IDA PMID:33751090
- GIP1: located in, IDA PMID:22427335; IEA
- PAD1 (20S proteasome alpha subunit PAD1): located in, IDA PMID:11387208
- AT2G37070 (TRIO/F-actin-binding protein): is active in, IBA | located in, IDA PMID:28148225
- SYP111 (syntaxin of plants 111): located in, IDA PMID:8548827; IDA PMID:9396754
- EMB2804 (tubulin folding cofactor B): located in, HDA PMID:15469496
- AT1G08350 (Endomembrane protein 70 protein family): located in, TAS PMID:11115874
- MAP65-5 (microtubule-associated protein 65-5): located in, HDA PMID:15469496; IDA PMID:19060108; IEA
- DL1B (DYNAMIN-like 1B): located in, IDA PMID:18612642; IEA
- AT2G43990 (GPI-anchored adhesin-like protein): is active in, IDA PMID:36423220
- FU (kinase family with ARM repeat domain-containing protein): located in, IDA PMID:16332535; IDA PMID:22709276; IEA
- ZWI (kinesin-like calmodulin-binding protein (ZWICHEL)): located in, IDA PMID:9450347; IEA
- PAKRP1 (phragmoplast-associated kinesin-related protein 1): located in, IDA PMID:10898978; IDA PMID:15258761; IEA
- AT3G53320 (mediator of RNA polymerase II transcription subunit-like protein): located in, IDA PMID:28148225
- HIK (ATP binding microtubule motor family protein): located in, IDA PMID:23451828; IDA PMID:25502072; IEA
- ILP1: located in, HDA PMID:15469496
- PHIP1 (phragmoplastin interacting protein 1): located in, IDA PMID:18621982; IEA
- AUG6 (HAUS augmin-like complex subunit): located in, IDA PMID:22505726; IEA
- AT5G16730 (weak chloroplast movement under blue light protein (DUF827)): is active in, IDA PMID:37093857
- ATM1 (myosin 1): located in, HDA PMID:15469496; IEA
- POK2: located in, IDA PMID:30002118; IEA
- MAP65-4 (microtubule-associated protein 65-4): located in, HDA PMID:15469496; IDA PMID:19060108; IEA
- AT5G60930 (P-loop containing nucleoside triphosphate hydrolases superfamily protein): located in, IDA PMID:40444893
- AT5G47970 (Aldolase-type TIM barrel family protein): located in, HDA PMID:15469496
- AUG7 (nuclear matrix protein): located in, IDA PMID:22505726; IEA
- SKP1 (S phase kinase-associated protein 1): located in, IDA PMID:11387208; IEA
- MAP65-2 (microtubule-associated protein 65-2): located in, IDA PMID:19060108; IDA PMID:22443289; IEA
- UGT75B1 (UDP-glucosyltransferase 75B1): located in, IDA PMID:11283335; IEA
- MAP65-1 (microtubule-associated proteins 65-1): located in, HDA PMID:15469496; IDA PMID:19060108; IDA PMID:22443289; IEA
- IQD6 (IQ-domain 6): is active in, IBA | located in, IDA PMID:34031540
- Fh5 (formin homology5): located in, HDA PMID:15469496
- DL1 (dynamin-like protein): located in, IDA PMID:18256049; IDA PMID:18612642; IEA
- CDC48 (cell division cycle 48): located in, IDA PMID:18660433; IEA
- EB1C (end binding protein 1C): located in, HDA PMID:15469496; IEA
- CLASP (CLIP-associated protein): located in, IDA PMID:17873093; IEA
- AT5G20430 (Mob1/phocein family protein): located in, HDA PMID:15469496; IEA
- FH6 (formin homolog 6): located in, HDA PMID:15469496
- EB1a (microtubule end binding protein EB1A): located in, IDA PMID:18281505; IEA
- FASS (tonneau 2 (TON2)): located in, HDA PMID:15469496
- PLE (Microtubule associated protein (MAP65/ASE1) family protein): located in, HDA PMID:15469496; IDA PMID:18263774; IDA PMID:19060108; IEA

Genes annotated directly: located in, IEA (36):
- ADL6 (dynamin-like protein 6)
- AT3G20150 (Kinesin motor family protein)
- AtCDC48B (ATPase, AAA-type, CDC48 protein)
- AtCDC48C (ATPase, AAA-type, CDC48 protein)
- ATK5 (kinesin 5)
- ATN (cyclin family)
- AUG1 (HAUS augmin-like complex subunit)
- AUG4 (HAUS augmin-like complex subunit)
- AUG5 (HAUS augmin-like complex subunit)
- AUR1 (ataurora1)
- CDC48B (cell division cycle 48B)
- CDC48C (cell division cycle 48C)
- CLC2 (Clathrin light chain protein)
- DL1C (DYNAMIN-like 1C)
- DL1E (DYNAMIN-like 1E)
- DRP5A (Dynamin related protein 5A)
- EXO70A1 (exocyst subunit exo70 family protein A1)
- EXO84B (exocyst complex component 84B)
- GIP2 (mitotic-spindle organizing 1B-like protein (DUF3743))
- Haspin (Protein kinase superfamily protein)
- KEU (Sec1/munc18-like (SM) proteins superfamily)
- MAP65-7 (microtubule-associated protein 65-7)
- MAP65-9 (microtubule-associated protein 65-9)
- MAP70-1 (microtubule-associated proteins 70-1)
- MRH2 (Armadillo/beta-catenin repeat family protein / kinesin motor family protein)
- NEDD1 (Transducin/WD40 repeat-like superfamily protein)
- POK1
- QQT1 (P-loop containing nucleoside triphosphate hydrolases superfamily protein)
- QQT2 (P-loop containing nucleoside triphosphate hydrolases superfamily protein)
- RANGAP1 (RAN GTPase activating protein 1)
- RANGAP2 (RAN GTPase activating protein 2)
- SEC15B (exocyst complex component sec15B)
- SEC3A (exocyst complex component sec3A)
- SEC6 (SEC6)
- SEC8 (subunit of exocyst complex 8)
- TES (ATP binding microtubule motor family protein)
